P10.a
Caenorhabditis elegans, Alliance of Genome Resources curated wild-type expression

descendent cell of P10, anterior

Identifier: WBbt:0006886
Parent terms: is a post-embryonic cell

Genes expressed here (5):
- nlp-26 (Neuropeptide-Like Protein): (L2 larva Ce, in situ reporter) PMID:32439759; (L3 larva Ce, in situ reporter) PMID:32439759
- ceh-6 (Homeobox protein ceh-6): (Nematoda Life Stage, immunohistochemistry) PMID:11171402
- ref-2 (Zinc finger transcription factor ref-2): (Nematoda Life Stage, immunohistochemistry) PMID:12091304
- cki-1 (Cyclin-dependent kinase inhibitor 1): (Nematoda Life Stage, in situ reporter) PMID:9716524
- mab-5 (Homeobox protein mab-5): (Nematoda Life Stage, immunohistochemistry) PMID:8103754
